# AR (androgen receptor) (part 2 of 5)

Organism: Homo sapiens
Source: TFLink, small- and large-scale evidence

Targets, continued:
NAA30, KCNQ4, BIVM-ERCC5, CRISP1, NR4A3, CDIPT, DDR2, CASP7, GRIN1, CRTC3, IQCF6, NHERF2, LY75, SLITRK4, H2AC14, HCAR3, RGPD8, FOXS1, LAMP3, LIN54, WDR38, GNAO1, TLE1, RNF19A, MMP21,
KCNC4, INSM1, NDUFB5, KLHL23, PDIK1L, SRC, TTYH3, NEURL1B, ZC3H7A, COX11, SLC2A12, TMED4, PLEKHN1, ZKSCAN8, HGSNAT, POLE3, UEVLD, CHD1L, TMEM78, NME5, POP5, NUDT3, GPBP1, HIF1AN, PLCD4,
NUPR1, POGLUT1, DDX20, TMOD3, PELP1, PARP11, GPATCH8, GCG, PRKAG1, HAUS1, STK26, STAG1, ACTRT3, PRR5-ARHGAP8, GRM2, MMP15, DHRS12, SIRT5, FGFR2, IQGAP1, TSN, HMCN1, IGFL3, NACA, TRAV39,
MMP25, INO80D, SMC6, TRAJ4, PDZD4, RCOR2, TCERG1L, TMEM92, PCDHB7, TRBJ2-6, RASSF4, ACAP2, PSME3IP1, SPRED2, CAPZA1, C8orf76, UBE2V1, GSC, PLXNB3, PIGZ, TXNDC5, B4GALT3, RASSF3, NAA16, IL31RA,
PRDM16, KRTAP19-3, RPS27, SLC20A2, GPD1, PXK, MFAP3, MLLT6, GCLM, BRAF, PPDPF, PLEKHJ1, EPHA2, SEC31A, INPPL1, EDAR, PTP4A2, ZNF665, ANTKMT, DNAJC15, PCSK1N, CLEC4A, BDKRB2, SLC41A3, USP30,
UGP2, ELANE, SMYD5, ERICH3, APOBEC1, CALHM6, SLC12A4, INSL6, PSD4, DCSTAMP, S100A4, PPP1R16B, PATL1, LINC03042, ITPRIPL1, UROD, USP39, FAM81A, CTXND2, APOBEC3C, UPF3A, THAP3, DDX43, WDR19, NOX3,
EDNRA, ARHGAP30, SMIM5, ADAM12, ZNF746, SOHLH1, DCAF1, CHFR, RNF138, PITX2, PXDC1, YAE1, HTATIP2, ZNF212, PFN3, TRIM68, ADAT2, RAG2, PCDH1, TEFM, DOT1L, IKBKE, TMEM37, PLS3, TLE3,
P2RY11, ADAP2, N4BP2, PACSIN2, RWDD2B, OR6B3, TTC8, GPR78, AATF, KIF5C, KRT9, FAM177A1, ACCS, ATP10B, GPANK1, EXO1, FCRL3, PF4, NBEAL2, SPAG1, GAL3ST1, MEF2B, LENG1, AFAP1, TMCO2,
ZNF468, POLDIP2, TRBV15, CASTOR2, ZFYVE21, GPM6A, CRB2, THEM6, LCAT, KRI1, REL, MCAT, PAX9, PGC, ZNHIT3, TMEM59L, ABCC1, LRATD2, HIVEP3, SCAI, SLC17A6, CCNQ, SLC36A2, EIF2AK3, ZNF540,
PVRIG, DUSP6, GNG12, ACTR3C, LINC02902, L3HYPDH, DIP2C, KDM4A, MARK1, NAT16, EYS, RCAN3, C18orf54, SEMA3B, FGFR1, RPL7, MMP27, PDRG1, RNF8, PA2G4, MIGA2, ACMSD, PREP, ANKRD9, PRIM2,
TCL1B, CRBN, XBP1, SPATA2, TNNT2, ADAMTS20, DHX34, IGF2BP3, DUSP29, SIAE, ANKDD1B, PALM, ESRP2, CCDC102A, DLST, BLMH, PODXL, WNT6, SYCP1, AFAP1L2, SEC14L3, KCNA1, RGS6, CDK20, VIM,
CLEC4G, HIRIP3, STRN4, HAUS2, TP73, KIAA2012, MAP10, MYH9, DEFB121, TCEAL9, PLEC, RNF151, TWIST1, ZSWIM2, MYO1C, PLEKHO1, KIF27, IGFN1, AIMP2, BBS12, VIPR2, XKR7, C11orf52, COQ4, TPRX1,
ERI2, SLC17A3, TSSK4, TMPRSS6, PRRC2B, LHFPL1, C1QTNF3, H1-5, UNC119, PIGK, GATD3, PCDHGB3, BLOC1S6, ANO6, SCAF11, ZBTB35, ZNF274, LANCL3, CFAP97D1, CNRIP1, WDR12, GINM1, HAGHL, FLT1, TMEM141,
HTR7, PDHB, DLX2, NFIL3, TWSG1, ZFPL1, SERPINA12, STX6, ARHGAP29, ARFGEF1, KRTAP4-5, CRYBG1, TRAJ36, RNASE3, MKRN2OS, CBX3, MKNK2, ART3, GTSF1, RFC2, HDAC9, OR6A2, DENND2D, PRKAR1B, GNG14,
CCNL2, CYTH3, MYO7A, CHST1, SLC19A4P, TDRD5, CNTD1, TGM3, AKT3, NACA2, MAFB, H2BC17, CYRIB, DIP2A, PCGF3, IMPDH2, SETD5, CCDC150, SRGAP1, ACKR1, WDR7, NEGR1, NPFFR1, HDAC3, SLC6A12,
VMO1, SERTAD4, PUF60, ZNF484, RPL36, TNFRSF25, CCDC141, ARSA, TMEM217, CD2, SAP25, LLPH, COX8A, TIMCC, HSD17B3, MCCC2, C13orf46, ZNF81, SDHA, STIMATE-MUSTN1, ZBTB12, CMTM3, PACC1, FSIP1, SASS6,
BCCIP, LIPE, MYCT1, LRR1, PLK1, RAB7B, KIF26B, SGSM2, PNMT, DDX17, SOWAHC, MED17, FST, CSRP3, APBB1IP, ABCG1, DYNC2H1, MMP19, MEP1A, IL21R, NDUFB4, MAX, CYB5R1, ELF4, HMGN2,
CORO1B, ZNF674, AOC1, IL5, CENPB, PCDHGA12, GP1BB, PPP1R18, PCDHA3, ZNF208, CLDN17, ARTN, KRTAP19-7, RNLS, ZNF705EP, JAML, TTPAL, MAP3K9, PAK5, TMEM171, ZNF625, IGHV4-30-2, SELENOH, NUDT4, RDH5,
LONP1, CARM1, ONECUT1, PLEKHH1, ZC3H12A, REG4, TIPE3, PROX2, ZNF267, KRT75, PLS1, ANKUB1, SOS2, NAPSA, MED13L, ZNF496, DDO, PNLIPRP2, TARS3, IFT172, HMGN5, PPFIA4, CTNNAL1, STING1, KLK2,
EPB41L2, OR6C76, RMND5A, PANO1, KRABD5, FGF12, CIITA, FBXW11, NSMCE1, PCDHGA3, AEBP1, TUSC1, SIMC1, SCD5, MARCKSL1, TRAK2, ARL17A, AMIGO2, CFAP300, F13B, SP110, ZNF444, ITGAE, NAPB, PRRG1,
TUBA1B, OR11H4, SLC35G6, RPS7, CYREN, ZNF717, CHST15, CFDP1, TET2, DHX37, YIPF7, KHDRBS1, CLPSL2, PRL, ADO, KPNA6, GUCY1A2, DEUP1, TLR1, SERPINH1, ZNF460, AP3B1, SHISA3, ZDHHC7, CAMK2N2,
TMEM198, MATR3, TMBIM6, MIGA1, ERCC6L2, IFFO2, RANBP10, KRTAP9-7, INPP1, CDCA8, RMND1, WDR48, CKS1B, KIRREL3, AMPD3, PRSS38, HSPBP1, APOM, ZFP36L1, HSD3B7, EFEMP1, FLOT2, ZNF224, RPF1, TSACC,
TNNI3K, PCNX2, CAPN13, NSD1, MIEF2, RFNG, BFAR, PRDM12, CACNA2D2, CLCN4, IL23A, TEX261, NEMP2, C1orf115, TRAPPC6B, IGSF21, PLA2G2C, RWDD2A, SHOC1, SLC22A11, CERS1, POLR1F, SLC15A3, TMEM218, ZNF548,
RNF217, C20orf144, CLCN1, PGGHG, METTL8, MDM4, PGM2, THAP6, RASSF1, TSC22D1, FBXL3, MGAT2, LIPA, TUBE1, ACOX1, TXNDC15, CTRC, POU5F1, EIF4G3, PSG5, XAF1, PRAME, GID8, GARRE1, DNAH5,
CLOCK, KCNN2, ICE1, ING2, KLHL6, ZFYVE1, MRGBP, SYT9, TRAJ35, CRYBG2, LOC389199, EIF2S3, YDJC, ZNF654, KRTAP2-4, NOMO1, SYN3, CPLANE2, NEDD9, ZNF850, TERB1, ANKRD33, HSFY1, OR51A7, MSTN,
USP42, NDUFS4, GLDC, PAQR8, EPHX2, HEPHL1, RGS20, CST4, ZNF641, DOP1A, LRWD1, NOX5, PIK3C2A, RAB3B, DAW1, FAM114A1, TPD52L1, GIP, OCLM, CTBP2, GUF1, AVL9, FBXO33, BBS2, SLC35B3,
TRMT5, CMTM8, IFNAR1, SMIM15, ERMN, SLC27A4, MFSD11, CPEB1, SLC24A1, NLRP14, PHYKPL, GAPDH, ANP32B, ARL13B, NVL, MARCHF2, HOXD4, MXD3, GDF2, PEG10, CDAN1, IQCF3, SMC2, SNX25, CYGB,
PSME4, VPS29, TBATA, PTPN4, TPPP3, ATP5PF, TEKTIP1, C17orf58, LRRC24, STK3, F12, OR5M1, JMY, FAM187A, TNFRSF19, ERP44, BTN3A3, TMED1, ACAT2, LILRB4, RPL8, SAXO1, ACADVL, RP1L1, IL36A,
FAIM2, CCDC9B, NUDC, TRAJ50, CARMIL2, FBXO16, AMH, ADAMTSL1, IRF6, TMX3, LCP2, SLC16A1, ZNF185, MBD3L1, FAM131B, TMEM208, PRKAG2, WFDC2, EID2, DAPK3, FABP4, ABHD3, BLVRB, SH3GL2, TSR3,
HOMER3, ZNF578, ABTB2, RNF130, ZDHHC9, ARPC4-TTLL3, ATL1, GART, PGAP6, ITPRIP, GPR176, SPCS2, CCDC32, ACTR10, DYNC1I2, ZNF544, MIF4GD, DDX46, MYCBPAP, TXNDC11, IL17REL, RFFL, SFMBT2, CCDC180, KIF1A,
SLC25A40, LGR6, NIPAL1, RPL11, CLP1, SHISAL2A, FHL3, SLC25A10, SNRPG, H2AC11, EML1, GLRA3, SH2D3A, GGA1, PDE1C, KIFC3, ZSCAN25, PLIN1, HAND1, ACP6, HYAL4, TAAR1, PARP4, LHFPL3, ZNF469,
RAD51C, BRCC3, KRCC1, AKIRIN2, CNDP1, RBM22, DCUN1D5, KXD1, PRSS50, CLEC4C, ANKRD45, CDKL3, COMMD6, ZNF747, TLX2, C9orf152, ANGPT1, TNNI2, PCBP4, CD177, BTD, YWHAH, UBB, SARS1, THAP10,
PHETA2, ZNF430, FAM89A, GLE1, RUNX1T1, BUB3, PIK3R4, NONO, STAMBP, ARPP19, ACTL6B, PCBD2, LYZL4, LRRC4, ANKRD40, EML4, PSMD1, SEMA3E, MYH11, SSB, PGLYRP2, LSM2, RHOBTB1, LIAS, SPANXB1,
ERO1A, SMIM19, MFSD2A, BEND5, SUCNR1, EXOC7, LYPD4, INAFM2, EIF5A, CILP2, RPS3, SERTAD3, PAPSS1, KMT5B, GSTZ1, ATAD1, PRSS27, ERCC1, ARHGEF17, SLC75A1, RHOT1, SMG9, AAR2, DAB2, SBSPON,
CAMTA1, AVIL, ZNF217, AWAT1, ZNF19, GSTO2, ENTPD6, DEFA5, FGF7, FARSA, UBAP2L, DPT, PAMR1, UBE2QL1, HFM1, PAPPA, EXOSC3, TMX4, KRT12, RPS6KA1, RAB5B, GOLGA8O, ANKRD54, MYMK, CUZD1,
LOC102724159, TBL3, COX19, LAMA4, GABBR1, S100A3, TBC1D15, BNIP3, GLIPR2, AGMAT, MNX1, SIVA1, THUMPD3, TMEM14B, TRAV14DV4, EDC3, PPP1R16A, MPIG6B, MYO19, CDH22, ADORA2B, PPP2CB, CEP44, PFKP, LUC7L2,
HK2, HMMR, PRDM6, TRAV26-1, BCKDHB, THAP7, CDC42EP3, CSF3R, CALHM5, TREM1, SYTL5, CAPN15, MOB1A, MTIF2, FAM86C1P, STAMBPL1, MOV10L1, USF3, VANGL1, UBE2R2, H2BC26, OR14C36, CFAP54, NCKAP1, ZNF732,
IGSF22, NETO2, SKA3, KATNIP, SAMD4B, NSUN5, SAXO5, RBIS, MYADM, FBXL2, SPSB2, EPHX4, KRTAP10-2, GANAB, BARHL1, SNX12, GCM2, ALKBH5, PRKX, YTHDF1, ELAPOR1, ODF2, SYNE4, TSLIG2, OTUD3,
CCDC13, SAYSD1, ZNF561, SPON1, GGT7, ASDURF, SETX, OBSCN-AS1, GBP2, AK6, CXCL11, DXO, GARIN5B, OR51A4, S1PR2, PLAUR, MAPKAPK3, TNPO3, PRKG1, CLTB, POP4, TFCP2L1, PLAU, BRI3BP, CCNI,
TRAV8-4, MMS22L, DERPC, CFAP90, TRAFD1, TRAV13-2, LSM12, CFAP251, ARL8B, GPR150, PANK1, ACVR2B, CNN1, IL1R1, PLA2G4C, RABL2A, WDR46, FAT4, ZNF555, MRS2, SPTSSA, SPIN4, TWF1, HCRTR1, ENO2,
SPMIP4, ARHGAP39, PYROXD1, GGT1, PLA2G4E, RAMP2, MARCHF10, PHYH, TAF7, TPBGL, SPATS1, HSPB2-C11orf52, TARBP1, LRTM3, MDS2, OR52E6, BTNL2, AP2A2, C5orf34, STX19, ZNF841, FZD9, ARSK, CYBC1, ATF7IP2,
GTF3C2, SNAPC1, SLC17A1, POP7, SPCS3, FBXO31, FBXW9, SUGP1, PODNL1, TESMIN, FAM216A, VWA7, SECISBP2L, EYA3, NATD1, ATP2C2, UVSSA, S100A5, PTRHD1, ZG16, IDE, OR7C1, KBTBD3, CCDC50, KCNK7,
DEFB113, SEPTIN3, CARS1, ZNF394, HOXD13, SYP, KRTAP6-3, SPRR2F, FNDC10, ZNF780A, TMEM213, CCDC198, SPECC1L, TSPAN17, TMEM117, HLA-DRA, INSL5, RPGRIP1, ASB16, ATAD2, DUSP8, HHIPL1, CCNF, ATP5PD, FBN2,
CYP2E1, PGAP2, CLNS1A, SIGMAR1, VPS37C, KCNC3, SIX1, PLPPR4, DHX29, GABRB3, KCNU1, DYNC1LI1, CTR9, CHRNA7, IGKJ2, INPP5D, NICOL1, PSORS1C2, PPP2R5A, PLCB4, TNFRSF10C, OR4K5, PDLIM7, NTAN1, MARCHF9,
KIAA1191, OSBP, MVB12B, CCL20, REXO5, PTPRR, TOP2A, KCNRG, MAST2, ALDH1A3, SLC9A3, PAICS, CFLAR, ZNF43, PPP3CC, ZNF512B, TMEM120A, C1QTNF4, PJA1, CCDC28B, MANEAL, PRR5, DAB2IP, YBEY, SAMD13,
CALR3, BTG4, EGR1, ZNF461, ENPP5, TMEM223, DUOXA2, LGMN, RAD52, NUP62, RAP1GAP, NDUFB10, WEE1, BOK, U2AF1L4, ANKRD52, TAPBPL, ANP32CP, TMPRSS11D, LCE2A, KIF16B, NCAPD3, BTN3A2, RFC5, SLC39A1,
SLC2A5, MKNK1, GLRX5, TMEM119, ASAH1, DRAM2, TNNI1, ASCL1, SEMA4A, ALG1L1P, ZNHIT2, SCARA3, SLC45A3, CDCA5, CAGE1, IBA57, ELMOD2, AARS1, ZNF326, SENP3, DGCR2, OR5B17, PDIA2, LRRC42, SHOX2,
TRIM56, CALML4, RARA, CCDC81, ZNF500, CX3CL1, EBNA1BP2, TTC7B, CARHSP1, HNRNPA0, AGPAT4, TSC22D4, BCAS1, LAMTOR3, SLC35D2, DHRS7B, RBM26, CCNE1, LRRC3C, GAS2L1, GUK1, CACNA1H, AMACR, SYT14, ZNF609,
FXYD5, MVK, TSC22D3, GPRIN3, MCU, CALHM4, MISP3, AFG3L2, NGF, GABRE, CAMK2G, ANKRD63, MED11, CRKL, GYPB, KCNJ5, UTP18, ZNF814, CERS2, DEPTOR, MAST4, MIS12, ING1, HSH2D, ZNF135,
ZNF397, TMEM53, REEP2, IQCB1, ACSM6, ZNF385C, JADE3, TJP1, MAPK8IP3, CDK11A, C3orf38, BPGM, KIF5A, IFNLR1, OR5AP2, CA14, PEX1, STARD4, SEPTIN5, ZNF585B, SLC10A1, MPHOSPH8, OR51L1, TMEM260, CENPA,
RNF103, MYO1B, SMOC1, TRBJ2-2, HIGD2A, NPR1, TMEM239, JMJD6, EFCAB14, AFG2A, SPCS1, KLHL30, GSTT4, CYP3A43, ZNF487, PARP12, SRCAP, AZGP1, FOXRED2, ABRA, DGUOK, RHOG, ANKRD20A4P, GBF1, ZBTB7B,
ITGA2, PTPRT, MYO15A, TASOR, AP5S1, KIF26A, TTC39A, ZC3H11D, PER1, NKAIN4, BZW1, PSG6, LARS2, CHKB-CPT1B, FLT3LG, ROMO1, CELSR3, GBP3, TADA2B, RNF186, PHC2, WASF3, WBP2, TAFA4, CTTNBP2NL,
VPS37A, ACOX2, PFKFB2, ATP1A4, SCAMP1, CDK1, RTL8B, AOAH, CAPN2, ATP6V0A2, HTRA4, FBXO47, MRPS22, TRAJ30, POLD2, VDAC1, PSMC4, ZNF324B, OR10A3, LGI3, ACVR1B, PGBD1, IGLV11-55, GADD45A, UBR1,
ARID1A, EEF2KMT, SESTD1, ZNF552, MTFR1L, GOT2, SMIM7, COPS6, PPP1R3B, LONP2, PCDH11X, PC, TMEM45B, CYP19A1, SCX, ACADL, PNISR, SCRN3, ARL6, PSENEN, RRAGC, CCN6, SS18, CBR4, PHLPP2,
C11orf65, MTHFD1, FKBP8, RAB20, FAM131C, COCH, CTBP1, RBBP9, CTSW, SPATA16, LY9, CLMP, RABGAP1L, HDGF, LGALS9, ZFP37, DEFB135, PLPP5, SNCA, DPYS, PI4KA, OTUD6B, HECTD2, ZXDB, TRAV5,
TEX29, SART1, RPUSD1, HERC2, ACAP3, TUBA1A, PITPNM2, ZBTB4, MTA2, SPINK8, CD1C, CD300LG, PLP2, IQSEC3, DUSP4, MED22, ASF1B, ZNF148, OR13G1, ARPC5L, MAPK13, CDCP1, HTR1A, FURIN, MAPRE2,
RPL6, RGS18, TAPT1, TKTL2, SCGB1D4, CEP63, TNS3, NCBP3, ID1, CD53, ACOT1, IP6K1, SLC9A4, HNRNPH2, OR1C1, VPS26C, PHLDA3, SELENOP, DCAF16, MOAP1, NAT14, C1orf167, SLC18A1, RPL10A, SLC2A1,
FZD4, KLRC2, GSTP1, EXOC2, HECTD3, PMVK, USP36, FOXL3, VPS13A, CIMIP2C, CHCHD5, CAB39, IFNK, ACKR3, ZNF624, ATP23, PCDHGB7, CPA4, ADAP1, SEMA6C, BYSL, C19orf81, KLHL18, SETD2, CREB3,
TBX15, IFITM10, MAD2L1BP, RGS11, VEPH1, HSPD1, GPR55, UGT1A3, DR1, AGO3, PPIL3, ANG, TOR1AIP1, BMAL2, SMIM10L1, FBXO22, MRPL2, TRPC1, NUDT14, PDCL, FAM240A, SLC4A1, NBPF3, FGG, BCAR3,
BCAM, CRTC2, EMSY, DBI, ATG2A, APIP, CHMP3, PTCD3, TRAJ42, RHOQ, CMKLR1, DUS3L, MAP1S, LASP1NB, TLR6, UTP11, DIP2C-AS1, MNS1, SLC26A11, C2orf78, COA8, BMPER, LRRTM1, TLX3, MAST3,
RXFP2, ROR2, KLHDC4, TTC9B, RBM17, CENPBD1P, B3GALT6, CAMKMT, PLBD2, ATMIN, SH2D2A, HMGA2, TXNDC8, UPK3BL1, SPATA12, UTF1, FLG2, ERBB2, RSRC2, DDHD2, C1orf226, GALR1, LITAFD, CASP4, GYS1,
CUL9, KRT6A, MTM1, RAB22A, DIPK1C, OR51E2, NECTIN1, PAM16, RBP2, UBE2N, GAREM1, CCM2, ANKRD2, BIN2, RAPH1, SNURF, GLI2, LAMTOR4, CUX2, ARB2A, SRCIN1, F2RL2, SBNO1, ALG14, CD34,
OR56B1, SRSF9, ONECUT2, PEBP4, H2AC20, GPR15LG, TOX3, TRMT10B, VCAN, SMIM10L2A, CSNK1A1L, PATJ, ACOT12, SHFL, OR10G7, PPP1CA, TOM1L1, ACER2, BEX2, MGAT3, FAM53C, RCBTB1, NCOA5, ZNF354B, ACTL8,
CDYL2, TRAPPC5, AKR7A3, CNOT8, EXD1, PBX2, SLC22A1, NECAP1, PTPRD, PROK1, PKN3, TSPAN16, STEAP3, SUCLA2, TPRN, TP53BP1, RUBCNL, TMEM201, ERH, CCDC6, SLC2A14, ACP3, SLC45A2, UBE2E1, LIG1,
CHST14, SLC38A8, MFAP4, HDAC7, CNBD1, DIPK1A, OBSL1, IGHG1, MUSK, NUP50, METTL23, CFAP99, FAIM, NHLRC1, POLR2C, GJA5, LRTOMT, CDHR5, PLOD1, IRGM, ACR, RMDN1, UPF3B, NSMCE3, WARS1,
ALOXE3, PSMA6, RBM33, LRRC10B, SMIM30, MED1, BTBD17, GPR161, MAN2B2, ELK3, INHA, CENPI, CST9, AJM1, PSMC3IP, RBM23, C21orf58, LEMD2, MBD5, DOCK5, FAM170B, FAM76A, CRTAC1, DTD1, FOXC1,
CEP97, SMIM26, NUDT21, ARL6IP5, CD163L1, NT5M, MYO1E, BPIFB4, S100A9, CCNT1, EEA1, RTN4RL1, SVBP, FREY1, DNAJC2, SH3GL3, MRPS2, SPDL1, CHSY3, HFE, STOM, SNAI1, MMP1, RPN2, EPB42,
FAM168B, SNAP25, ANKRD61, AQP11, RPTN, INSIG1, RARS2, TMEM64, HNRNPU, STMN2, HERC5, EDA, ODF1, LMF1, EXTL3, DEF8, IL17RC, UTY, ORC3, RPS2, HGS, ARID3A, SIAH3, CCAR1, ADTRP,
C8orf34, RAB3C, ZNF398, ZNF703, MTNR1A, SNU13, OR4F6, SUPT20H, FABP6, POMT2, SYT5, EXOC8, SNX2, ZFAND2B, DEFB1, FRK, CMTR2, USP54, PLXNA3, RABEPK, DSCAML1, TDRD10, PPAT, ADGRE3, ADGRB1,
DNAJB5, PCTP, DBF4, DOCK8-AS1, CKB, NYAP2, VGLL4, REC114, ADORA2A, OR1L6, DDX50, NAA38, AASS, CDK8, SCUBE1, ZRANB2, TP53, TRGV11, TMEM207, PDF, TMEM54, TMEM221, CCDC102B, TCF4, INPP5J,
ASRGL1, ASIC3, TMEM63C, ASIP, RASAL1, PYGL, TCL1A, HSF4, PEX19, SLCO5A1, FAM13C, POPDC1, GNAL, LRIT1, TRIM51, RPIA, CLEC6A, PPID, NXPH1, G6PD, CHTOP, GMDS, ERBB4, GREM1, GNAQ,
UQCRC1, CDKN3, TBL1Y, ALG9, CATSPER2, LAMB3, PER2, KCNAB2, FAN1, TRIM71, OTOS, CNPY4, EFCAB6, KCNJ8, SNAPC3, CYP4V2, DNAJC5B, RGMA, RMDN2, DSTN, ZMYND8, MUC13, FBF1, ACAT1, LUC7L3,
GTF3C4, H2AZ2, PEF1, FBXL4, DNAJC16, KLF15, SBK3, KLHL29, PADI4, EIF4ENIF1, TEX55, MGAT4B, H2BC3, SEMA4D, FUT3, SLC26A7, RBBP5, SELE, PEX3, PFDN2, BIRC3, DRC8, CCDC91, ESRRG, CASC3,
PRELID2, MT1G, SLC25A23, SLC9C2, UHRF2, PHEX, ANKRD13A, GSKIP, PXMP4, CEP57, EIF2AK2, LRRD1, RASL10B, TYK2, INKA2, CNP, ATP5PO, SUGP2, TRGV1, OAS1, PKDCC, TMEM158, AKT1, KHSRP, PLEKHG6,
SP6, CIMIP1, CBY1, GKN2, PKM, NCOA4, PPIG, CSTB, CDH17, KDF1, TANGO2, DACH2, MINK1, MRPL20, MAP3K1, CDC7, CREB5, AKR1B1, TRIM49D1, PFKM, DERA, MYEF2, MYO5C, CDK4, F10,
UTP25, IGHD3-10, PNMA5, TEKT1, CCDC182, GRK7, TTC38, KIF19, SPATS2L, NFYA, MRPL58, SUPT7L, CA1, GLYR1, STK17B, PPME1, GDAP2, NTN1, STYXL2, ATP1A1, RBM34, USP51, U2SURP, LAG3, ADAM7,
TTLL11, FMO2, PIK3AP1, IGLV1-51, CES5A, CWC15, OCC1, DCLK2, TRBV11-1, TMEM167B, GRM7, EHD3, SLC2A11, TM9SF1, NALCN, PCDHGC3, SLC2A6, GALC, F9, PHF20L1, HIKESHI, ARID5B, KIF3A, TBC1D5, RNF44,
OR52A1, MKX, LCE2C, URB2, ABL1, PSKH2, AKAP8L, PEAK1, IGLJ4, LDHD, GPR180, SDSL, CCDC170, AQP5, TEX12, EVI5, CBL, SERINC2, WDR33, XRRA1, MRTO4, MARCHF6, CUL2, SPTA1, MAP2,
CLIP4, CS, SPIRE1, GANC, ACSS2, XKR3, RNF40, ISY1, EIF3A, FXYD2, SPRY1, NOL4, ARG2, ZPBP2, IFT88, IRF2BP1, SLC4A5, TNFSF12, ALKBH2, WDR72, SYF2, CEACAM19, RNF175, PDSS1, IL10RB,
JMJD4, SLITRK1, CENATAC, RPAIN, OR51H1, RCC1, HTATSF1, SLC48A1, KLRD1, NAA80, PCNX1, RIPK2, USPL1, CNN3, CALCOCO1, TOPAZ1, ZNF750, HMCES, HSPA12A, A4GNT, TCEA1, CEP164, MLANA, SHQ1, STX7,
SIGIRR, KRTAP4-1, DNAJC25-GNG10, MPRIP, NCOR2, EPN2, CNIH3, ZNF180, ATP5F1E, ZNF467, GRWD1, ZNF181, HACE1, BCO1, SCGB2A2, DENND4C, ICAM1, OR4F15, TRAC, LSS, TAF7L, FBXO3, VWC2L, DCAF7, CDC42EP5,
GP6, SERPINB9, UXS1, H2BC14, CD226, FOCAD, ZSWIM6, ODAD1, ZNF257, TOMM40L, ABRAXAS1, LCNL1, ABCC10, PLCH2, BARHL2, LRRC26, TARDBP, MMP12, TMEM192, TAFA1, TYSND1, KLRC4-KLRK1, CZIB, ATP5F1D, APOA2,
NFYB, CCDC186, VPS37B, SLC7A5, PRR18, PHLDB3, HSPB3, DTX3, BIRC5, L1CAM, ZNF583, B4GAT1, KCNH7, TOM1, PHKA1, TAS2R19, TNFAIP8, DNAH8, KRTAP3-2, ARHGEF33, LRFN3, PLEKHG5, TAF9, MYL5, NTN5,
UHRF1, PTPRJ, LTF, TIMM13, CD46, ZNF782, UGT2B15, NEUROD1, RPL26, SLC13A4, ACP1, DGKE, NKTR, GRIN2C, CCR10, JCHAIN, STEAP1, CCNB1, PLEKHH2, COG5, GRB2, MAP4K1, LRRC57, ABCE1, IGLJ1,
FAT2, RASSF5, SCRT1, TTLL4, NRG4, PMP22, C1QTNF9B, HEATR9, SLC37A1, TMEM9, CIMAP1C, EFR3A, DKKL1, OR4K2, IGKJ3, ATRN, LMNB2, CNTNAP3B, ZNF146, CRY1, PPIL2, INTS9, SENP5, CHN1, PANK3,
MARCHF8, TNRC6B, AGRP, DDA1, COPS5, LDAF1, NLRP10, NKAP, MELTF, ZNF416, MSH6, CPB1, WNT4, PIERCE2, TRBV14, NRN1, RAD51AP2, TAS2R5, JRKL, HNRNPA1L3, SGCB, AP1S2, TMEM164, GOSR1, SDHAF4,
KCNJ9, CTF1, ABCA2, CDKN2C, SDR42E1, KMT2D, PCBP1, ZNF341, SIAH2, ASIC2, HNRNPUL2-BSCL2, KRTAP5-11, TRMU, BRIX1, ZIC1, MS4A13, VAV2, TMEM121, DSE, GPR83, SREK1IP1, GRAMD1A, SLMAP, RAB14, PTPN11,
IGHV3-48, LRRC8B, DORIP1, NPAS1, SLC25A43, AHDC1, BTF3L4, KLK15, PGLYRP4, CFAP97, IGFBP6, RAB9A, NAE1, HBE1, DNAJB13, UGT2B17, GSDMB, KLK1, DAPL1, PHYHD1, MBD4, PPARG, CBX5, BPIFA2, SHROOM3,
MTERF2, SNCB, WDR70, STX1B, TEX48, TAF3, ZNF260, ZNF329, MOS, WDR17, CRTAM, CDK5RAP2, MAP3K7CL, CYTH1, CLU, PUM2, PRICKLE4, WIPF1, DPAGT1, GOSR2, CLGN, PPP4R1, CDIN1, H1-6, OTUD7A,
TACC1, DNAH2, KRT23, BCKDHA, PPP1R13L, TUBB6, CTNS, SULT1B1, KRTAP12-1, MYO1A, SV2A, MMGT1, AP4M1, EOLA2, SP1, TNNI3, FN1, TESPA1, FHIP2A, ST8SIA5, ZNF562, PPP2R3A, GPR3, TBC1D21, TAF13,
IVD, COG4, RAB21, CXCL13, FRMD5, ANO4, DEPDC7, TMSB15A, EGFL8, CLCNKA, CHML, CMPK2, GPHRB, DSC1, RIMOC1, PTER, SLC17A7, MNMIP1, RAD51D, LRRC30, FGFBP3, YOD1, BCL9, MTMR9, CLEC5A,
CSNK1G3, SPARCL1, STAP2, C5orf46, AMTN, TMEM62, SENP8, CDC42SE2, LYN, MYB, EIF3C, LCE3C, INPP4B, TNNT1, MPV17L2, TAFA3, TFPI, CAMSAP1, LFNG, C7orf57, STOML3, SNPH, DES, XYLT2, MALRD1,
DUX4, EPB41L4B, HNF1A, PABIR2, BMAL1, KIAA0753, SET, NME1, NBPF1, TRAV36DV7, KCTD13, GFPT2, LINGO1, ZNF485, AIG1, CHRM2, CCNA2, KDM4D, SLC25A22, NME4, TRAPPC14, ITPR1, AGPAT2, FBXL13, DPM3,
HYAL1, TMEM140, CYTH2, ANO2, GALNT5, PARD3, SLC25A18, AIF1L, CPA2, MSC, PLIN5, LAS1L, FAM237A, LETM2, CAPN5, ILF3, RSPH1, TM6SF1, HROB, CLEC11A, GCSH, ACTR1A, COL9A2, LIMS2, TSPAN2,
GTF2E1, TSEN54, HACL2, SCN2B, PNPLA3, NLGN1, OSGIN2, GALNT2, IL22RA2, RBBP6, MRI1, TSPAN9, MRPL54, NHERF4, METTL5, NUBPL, SUOX, DYNC2I2, PMPCB, AGER, AKTIP, TMEM231, TPMT, CCHCR1, PTPRE,
ZNF117, SLC6A17, ST14, GALNTL6, PSKH1, APOBR, WDR59, ZPBP, ORMDL1, ANXA4, SOX5, UTP14C, TRMT11, BTRC, SLC6A6, RPL4, RBM24, DRAXIN, DOCK7, NEK10, MTRNR2L3, TMEM87B, GALNT6, WDR97, PRSS23,
ELFN2, EZH2, MTCL3, TXNIP, CEP170, RALYL, CFAP74, DNMBP, WDFY1, LRG1, EIF2B3, OXLD1, FKBP15, NPAS3, BCL7C, MRPL52, NDUFB2, GRM3, ACAD11, WDR11, HHLA2, LAT2, CUL4A, ABHD17C, BANF2,
SYVN1, PIAS1, CCN5, CRYZL1, SLC30A9, TRIP11, PPP2R5B, PDPN, ENPP1, RAB11FIP2, RAB6C, MLYCD, PNRC2, POMZP3, IGLV3-12, EPDR1, CCDC187, NRTN, FNDC4, PGBD2, TACC3, CCDC80, DUXA, CSRP1, TEC,
HACD1, IGKJ5, RBM15B, TMBIM4, CBR3, SLC38A1, EIF3J, NAT8, CD28, VSIG10, KIF13B, GOLPH3, STARD5, FCRL4, TSHZ1, PATE2, NECAB1, OR2M5, CA4, SCHIP1, TPPP, RAMAC, PRPSAP2, YBX2, SUN3,
SLK, HMHB1, FBXO11, GTF2F1, LURAP1L, CXCL14, ENDOV, EXO5, WDCP, FAM177B, ZFP64, PPIL1, MAMDC2, TMIE, CCT5, QPCTL, OTOG, NUP155, TCF20, EFL1, SERPINI2, BEND6, ZCWPW2, CFAP206, SRP14,
FGFBP2, GTF2H2C, CTSE, CENPX, ASXL3, SLC39A7, OTOGL, NUP133, SLC22A17, TBX5, ANAPC15, TRAM1, DNAI7, PLCXD3, ARMCX2, B3GNT4, BSG, FZD7, ARFGEF2, TPP1, SGO2, SDCCAG8, R3HCC1L, P2RY8, TBC1D14,
GPSM1, PEPD, CCDC149, ALX1, TTC24, RPL36A, EPHA10, SLC39A5, HOXC9, RETSAT, GBA1, PAGE2, USP7, GRIN2B, RNF152, SEC22C, SLC6A1, FAM156A, ATP6AP1, OR52I2, CALD1, NME3, RO60, UNC45A, EPS8L2,
SF1, HDAC1, D2HGDH, NELL1, TRIP10, ZNF606, MB, CTCF, PRR36, CHIA, TMUB1, KRT18, ELOF1, NRK, CCDC59, ATP6V1G3, STT3B, MAP1B, COQ8B, ARHGAP40, C2CD4C, VEGFC, CSAG1, CDCA4, DDX42,
TRIM13, PRR29, GCA, FKBP5, ULBP2, PCDH18, CLEC9A, ZNF442, VKORC1, C1QTNF8, APOB, SIPA1L2, MYOC, CWF19L1, ZNF202, PMPCA, GTF2IRD2, RAB43, LHX3, SPIC, ZNF32, RAPGEF4, DDX51, H2AJ, OSBPL3,
C5orf22, RDH13, DGKD, DUSP1, TTC19, B3GALNT2, RNF43, UBE3D, MIER2, PMS2, UBE2M, DSG4, SGPL1, CXorf66, CHIC1, DDX24, SPDYC, MTAP, AGPAT1, NIN, RBM46, TGFBR2, NFATC3, GLB1, AQP2,
TRGJP2, TWF2, CSN1S1, IWS1, MLXIPL, TOX2, SH3PXD2A, YAF2, MYO1G, DDX60, ABI3, ACSF2, POPDC2, GK5, RIPK1, DMRT2, DNAJC8, GNL1, PDE5A, PPCDC, FHOD3, NCOA1, TRAF3IP3, RNASE10, C16orf89,
VPS51, CEP83, UBA52, FASTKD3, LIMS1, BCL3, CLEC12B, PIGS, BTBD3, PRPF8, DCAF13, DLL3, ZNF347, KREMEN1, HPS4, PET100, KCNQ3, ATP5MF, BRF2, SOX15, KRT73, EXOC1, RASGRP2, BLOC1S5-TXNDC5, DKK2,
PLEKHD1, TM9SF4, PAX6, SHMT2, KDM2A, DGKB, PMEPA1, CPT1A, ZNF304, ACTN4, MED19, PFDN4, CHAT, IL27, FAM161B, TRDV3, MANF, LHX9, DDAH2, ADAM17, CPSF3, HSD17B8, C2CD2L, CDH1, SLA2,
PPP2R2D, SCO1, GHDC, FGF17, TRAV38-2DV8, MS4A10, AP3S2, PCDHGA7, RPL15, ZNF511, CPO, AKR1E2, COMMD3-BMI1, NTF3, ARHGEF4, PIP4P1, RNASE9, APOL3, DDX4, ZSCAN10, NEU2, WDFY4, CXCR1, USB1, SEC24C,
SPRR2D, POLR2E, SELENOF, DNAI1, ZFAND5, WNT8A, ARL1, HBB, RPP25L, GNPTAB, ATP6V1F, COL6A5, SNX7, ANKFY1, CD63, CLIP2, PROM1, CRISPLD2, PPIL6, ACOT6, BRSK2, NKD2, LRPAP1, MAP1LC3B2, SEMA5A,
CTDSPL, SCYL1, TRAV9-1, KIZ, RHBDD2, PHACTR2, FAM120AOS, MLF2, GRIK4, PARVG, LRRC14B, DNAJC21, GOLGA8J, UBLCP1, SERPINA5, HP1BP3, OR52I1, DENND4A, BRD3, TINCR, SPOCK2, DDX47, MXI1, VSTM2A, MT1A,
FANCA, WFDC8, SLITRK3, SSUH2, PPP1R3C, ZNF106, WDTC1, CC2D2A, KLHDC8B, CEBPE, KLHL40, GALNT15, SPATA17, TBCA, CD151, GNGT2, HECTD4, GRM1, HMOX2, CACNB1, TENT4A, PCGF1, PRMT5, PELO, CLN8,
MDH1, PCSK6, CGNL1, S100A10, SHISAL2B, GAN, PRXL2B, SEMA3A, PRDM8, MAJIN, ZDHHC5, ZC3H3, MYOM3, ZNG1A, C5AR2, PRM1, MANBAL, OGDH, CYP2W1, MRPS9, PGM2L1, LRIT3, CNKSR3, RNF183, PCDHAC1,
SLC35B2, C1GALT1C1L, NR2F6, CD200R1, BDP1, NFRKB, SEMA4C, C10orf55, XAB2, MOK, MBLAC1, CHAF1A, TSKU, SLC4A1AP, CNPPD1, MORF4L2, ADIG, PCCA, MFSD12, ABCA12, INTS6L, KRTAP26-1, ANK3, AAAS, GDPD1,
ZBTB48, PAK6, ICA1, CCNB2, RNFT2, COX16, LRBA, CHCHD7, GPR132, INSRR, BRWD1, RIBC1, ENAH, CNGB3, ATXN1L, RPLP2, AXDND1, ASNS, XPO1, CAMKK1, SATB1, ADGRG5, OBI1, OR8K5, ADGRL2,
CACNG6, MAP1LC3A, ZNF300, MRTFB, KANSL3, SLC22A2, NDE1, HINT2, NFE2, FAM169BP, ERBIN, CCDC69, PTGIR, MKLN1, P4HTM, RENBP, DIDO1, TRAPPC12, CEP295, CD3D, OBSCN, SLC7A9, USP40, SRRM5, CDC40,
RERG, HMGB2, C17orf113, THSD7B, FANCD2, ACSM2B, LEKR1, UBIAD1, CFTR, ATP6V0E1, VPS45, TRDJ4, ZIM2, ATP2B1, FAM13B, PPP2R2B, PPP2R3C, MCF2L, TMTC2, C5orf52, RRH, COMMD7, IGHV3-21, DECR1, PRTFDC1,
PPEF2, ESYT1, YBX3, ZDHHC12, IFT38, ZNF488, CRHR1, GRID2IP, PURB, GTPBP10, LAX1, MID2, TRAPPC10, THUMPD1, NBN, RBM47, MARK4, ZNF529, TRIM4, B4GALT2, IL1RAPL1, PLD6, CCDC88A, TNFRSF10D, AXL,
C12orf60, UBAP1L, MROH7, WDFY3, CCDC57, TGIF2, THOC2, ZNF470, TLR3, TC2N, TXNRD1, DDAH1, CCDC15, CD69, WDR62, SLC35A4, LIMD1, LHX2, PSG2, NES, NHEJ1, NDUFA6, VPS26A, NAALADL2, NRG1,
CBY2, TTC14, REST, KIF2C, DVL1, PHIP, COLEC11, RPS6KB2, SERPINB5, TP53INP2, ASPH, ZNF296, PSAP, CLPX, ATN1, RANBP17, NLRP6, NEFH, CFAP161, TRBV6-8, HS3ST5, RPL35A, TAC1, PLCB1, SYT6,
PLTP, MAP3K7, LIAT1, SERGEF, KRTAP27-1, IGHV3-66, OMG, NOL10, IFNGR1, NTMT1, ASPSCR1, CTSB, UNC80, VEGFA, C4orf51, CHRND, PIK3R5, PYCR1, DHH, TTLL12, BACH1, MRLN, SLC41A1, BPIFB1, BOLA2,
MERTK, PSMB8, KIRREL1, MYH8, PARP6, BCL2L13, ARIH2, SMCP, FBLIM1, EZH1, BCL2L11, POFUT2, SLC39A8, TBR1, MRPS21, ARID4A, RTL5, DNAJC1, TECTA, TLCD4, EDDM3B, ITPR3, STYXL1, NIBAN1, ZCCHC18,
ZFHX3, KIF9, ABCG8, LBX1, MSL1, PTCHD4, KRTAP9-8, RLIM, SORT1, NIM1K, HLX, FRA10AC1, PRSS36, ZNF862, VILL, WWOX, SPIN2B, GPM6B, CAPN8, IQSEC1, TRAV8-7, CDH3, XPO7, DNAJB2, NDUFAB1,
COX6A1, PRRG2, TSSC4, NDUFA10, IL2, PHAX, PSPH, CATSPERZ, KHNYN, RRM1, HTR3E, GRIN3A, RNASEK, LCOR, PSMD3, COX4I2, FBXO17, B4GALNT1, OR5L2, TAF6, FMN2, PGAP1, LRP10, CSGALNACT1, ZNF85,
EIF4G2, SH3BP2, RTN4, MRPS31, PECR, FAHD1, PON3, ADIPOR2, NPTN, TTC16, MOGS, ZNF213, PBOV1, TMEM170A, CLDN24, NCAN, CLDN23, DCAF12L2, DOCK11, SLC25A19, CYB5R4, SERPINA1, CSPG4, USP8, BECN2,
FAM228A, OR51D1, RUVBL1, KNDC1, TRIM74, ZNF787, INSR, SCML1, LOC730098, GNA11, REG1A, GPR17, PAFAH1B3, NRCAM, FOXD2, CDC50B, ADAD1, OR2C1, MICAL3, DLL4, EPB41L5, KNOP1, GPALPP1, VGLL3, SLC66A1LP,
METTL22, KIR2DL3, FAM163A, OR13A1, C22orf15, C7orf25, ADCK5, H3C15, C17orf107, B4GALNT3, RNF123, KRTAP4-4, PRKRIP1, TMEM168, RNF146, DVL2, LTB4R, PHACTR4, TATDN1, COMMD5, NR0B1, CCDC88C, SLC60A1, CLEC1A, DTX3L,
CD55, CBLN1, ALPK3, SEC61A1, SPTBN4, DNAJB4, IL6ST, TULP4, CHD1, GPR142, ERMAP, MARF1, SFXN2, EIF1AY, CDKN2B, FRAT2, AMOTL2, CFP, SHKBP1, RNF181, CLCN7, FAM76B, PRR9, GSTM4, PITHD1,
TET1, KRTAP10-4, REEP4, ENO4, ASIC5, HYKK, MID1, ZFYVE9, CDC42EP2, CALR, L3MBTL3, RALGPS1, OR5P2, RAB4A, LRRC4B, OR5C1, MARVELD2, SHBG, CENPH, SCYGR1, ZNF761, LDB3, WASL, CFAP97D2, NHLRC2,
PCDHB15, EDN3, WDR90, EIF3F, SLC12A1, IRAK3, PRDM9, SLC10A5, RAB13, CLDN6, BTF3, KCTD3, RPUSD3, ITGBL1, LOX, ATP2B2, FLOT1, NHLRC3, ZNF438, PPFIA2, TRHR, PTDSS2, PCCB, CWC27, C4BPB,
KLRC4, CEMIP2, CAPN12, MYBPC3, TNFRSF18, REEP3, DVL3, MICU2, BKGD, HYAL2, TRAJ18, TCAF1, ASMT, ATF2, CARTPT, LITAF, FLRT1, KRTAP3-1, HSPB7, PSMD14, VANGL2, XRCC2, ITGAM, SMPD1, ZNF492,
CCDC127, CAP2, IFT43, PXDNL, TAF1A, BBX, SAMD3, RAB40B, GTF2A1L, C1orf21, APCS, ZNF729, EBI3, STK17A, PIWIL3, MAEA, THOC1, CYP2U1, CBX1, MX1, ADAM8, OTUB2, TMEM8B, CATSPERE, PCDHB8,
DARS1, TIMM9, TBC1D25, ATXN2, RIN2, ACY3, ZNF184, FZD10, SNX31, SLC25A12, RUMY1, DCTN2, CPT1C, SAA4, GSX1, LY6G6F, SLFN13, SLC28A1, SCNN1G, GTF2H5, CHI3L2, H2BC12, ABCG2, PGM5, NPL,
MZF1, SPIDR, DNAJC9, ATG3, RWDD4, UBTD1, KIF13A, ANAPC1, LTA4H, LARGE1, PRPH, ORMDL2, CRIP2, SSNA1, GDF1, BGN, ARVCF, ACKR2, PRXL2C, ZCCHC10, TRIM22, REP15, ZNF664, LRRC15, CHMP4C,
FUT2, ZSCAN23, TOLLIP, EOMES, PYDC2, RSPH4A, C1QA, KBTBD2, POM121L2, PBRM1, TCF19, POLR2L, PSME1, RAET1G, GCLC, GLRA2, ZNHIT6, NEUROD2, SOCS4, SNX29, KCNH3, VWA8, OR7D4, PNMA8A, DTWD2,
ASB3, ERP29, STK31, SNRNP25, KPLCE, POSTN, SPATA21, HLTF, RETREG1, OOSP4B, ZCCHC24, SCPEP1, PLAA, SPAG8, CORO7, CDC42BPA, PAPOLB, PRDM13, NEURL2, EIF4A1, DCAF4L2, SERPINE1, CCNB3, DOHH, PAQR9,
CLMB, CCDC40, TTL, CLEC4D, RGS2, EMB, TMEM238, MGST1, NELL2, PSMA2, SREBF2, KRTAP22-2, ZBED1, SNTA1, DHPS, FOXR1, ATP5MC1, KRTAP20-1, TRIP13, NSMCE4A, TRAJ6, ZNF436, DOK2, TRIM33, TAOK3,
POU6F1, APC, CPSF1, EBLN2, GIMD1, ADARB1, EIF2A, CCDC77, GOLGA8M, ADISSP, DAPK2, MAPK15, WSCD1, IFI27L2, UBQLN1, ADGRL4, SULT2B1, UBXN1, RNF24, LIN28B, NUMA1, RASGRF1, FBXO45, OR5P3, NELFE,
EMC10, ATP5ME, GBP7, RNASE2, PNPT1, ZNF621, IKZF1, CHIC2, SERPINF2, TMEM271, PRG3, GADD45B, SPACA9, SYCP2L, ZNF266, COPS7B, RSPO2, OR1N2, RAF1, KCNA4, ZMYM6, CCDC86, PEDS1-UBE2V1, IFT57, TMEM132A,
PIPOX, SETD1B, RFX7, KRT20, ZNF428, PVALEF, ARL2BP, STRIP2, TPM2, NFKBIL1, TMEM161B, RIPPLY1, TMTC4, TNFRSF11B, MSR1, NPTXR, C17orf75, PRSS1, HERC3, DEAF1, SLC23A3, RREB1, SMPD3, PHC1, AQR,
FAM117A, SCAMP2, SUSD4, ZNF711, ORC6, CLRN3, SLC9A9, VAV3, RPP14, ITPRID2, TRIM62, SDC1, RAD1, TRIM7, KIR3DL1, ZNF839, TYW1, SLC6A2, ZMAT4, ST20, SNRPA1, MEAK7, ARID4B, HSPB9, GCSAM,
HLA-E, RIF1, H3-4, SND1, RPL9, ST3GAL1, RACGAP1, P4HA1, DCP1B, HCCS, GJB7, POLN, AMZ2, MECP2, SF3B4, FOXM1, KCNV1, ZNF215, TRAJ54, SNN, ARHGEF40, MMS19, ADGRG2, ZFHX2, PDCD2L,
KLF14, HTR3C, SPOCD1, SPATA7, BIRC2, SCOC, ALK, POLR1H, PRR14, ZPR1, MTA1, F7, INPP5F, PACSIN1, RAB27B, LYPLA2, SKA2, TRAV8-2, TWNK, C19orf12, AP1M2, CBARP, MARVELD3, TMEM134, YPEL2,
PIP, FAXDC2, KMT2C, DCTN4, SLC45A4, UBE2F, KCND3, MRGPRD, PRDM11, RSPH3, CTPS1, DAB1, SULT1C4, HRC, MRPL43, TMEM242, PCDHB4, SCARF1, CBLN3, STATH, FMO3, SIRT1, RND3, CIAO3, PRRC2C,
IGF2, IPO9, PPWD1, DNAJC22, SUDS3, ERC2, GTPBP1, RAB2A, DPP7, ZFAND2A, INTS14, ALG1L2, SEL1L, CEACAM21, OVCH1, PRKAA1, RASIP1, NKX2-4, ACVR1, TRHDE, PIH1D1, COG1, PPM1M, PACRG, ZNF658
